Organism: Homo sapiens
Source: Human Phenotype Ontology gene annotations

Genes with this phenotype in their diseases (18):
- EPAS1 (endothelial PAS domain protein 1): Sporadic pheochromocytoma/secreting paraganglioma (ORPHA:276621, frequent)
- VHL (von Hippel-Lindau tumor suppressor): Hereditary pheochromocytoma-paraganglioma (ORPHA:29072, frequent); Sporadic pheochromocytoma/secreting paraganglioma (ORPHA:276621, frequent)
- TMEM127 (transmembrane protein 127): Hereditary pheochromocytoma-paraganglioma (ORPHA:29072, frequent)
- SDHAF2 (succinate dehydrogenase complex assembly factor 2): Hereditary pheochromocytoma-paraganglioma (ORPHA:29072, frequent)
- MAX (MYC associated transcriptional regulator X): Hereditary pheochromocytoma-paraganglioma (ORPHA:29072, frequent)
- SDHA (succinate dehydrogenase complex flavoprotein subunit A): Hereditary pheochromocytoma-paraganglioma (ORPHA:29072, frequent)
- SLC25A11 (solute carrier family 25 member 11): Hereditary pheochromocytoma-paraganglioma (ORPHA:29072, frequent)
- NF1 (neurofibromin 1): Hereditary pheochromocytoma-paraganglioma (ORPHA:29072, frequent)
- KIF1B (kinesin family member 1B): neuroblastoma, susceptibility to, 1 (OMIM:256700); Hereditary pheochromocytoma-paraganglioma (ORPHA:29072, frequent)
- DLST (dihydrolipoamide S-succinyltransferase): Hereditary pheochromocytoma-paraganglioma (ORPHA:29072, frequent)
- DNMT3A (DNA methyltransferase 3 alpha): Sporadic pheochromocytoma/secreting paraganglioma (ORPHA:276621, frequent)
- SDHB (succinate dehydrogenase complex iron sulfur subunit B): Hereditary pheochromocytoma-paraganglioma (ORPHA:29072, frequent); Sporadic pheochromocytoma/secreting paraganglioma (ORPHA:276621, frequent)
- MDH2 (malate dehydrogenase 2): Hereditary pheochromocytoma-paraganglioma (ORPHA:29072, frequent)
- SDHD (succinate dehydrogenase complex subunit D): Hereditary pheochromocytoma-paraganglioma (ORPHA:29072, frequent); Sporadic pheochromocytoma/secreting paraganglioma (ORPHA:276621, frequent)
- RET (ret proto-oncogene): Hereditary pheochromocytoma-paraganglioma (ORPHA:29072, frequent); Sporadic pheochromocytoma/secreting paraganglioma (ORPHA:276621, frequent); multiple endocrine neoplasia type 2A (OMIM:171400, 25/48)
- SDHC (succinate dehydrogenase complex subunit C): Hereditary pheochromocytoma-paraganglioma (ORPHA:29072, frequent)
- FH (fumarate hydratase): Hereditary pheochromocytoma-paraganglioma (ORPHA:29072, frequent)
- DBH (dopamine beta-hydroxylase): Dopamine beta-hydroxylase deficiency (ORPHA:230, very frequent)

Phenotype: Elevated urinary dopamine level
The concentration of dopamine in the urine, normalized for urine concentration, is above the upper limit of normal.
Identifier: HP:0011979
Synonyms: Elevated urinary dopamine
Parent terms: is a Elevated urinary catecholamine level
